# TAZEMETOSTAT

Organism: Homo sapiens
Source: Harmonizome dataset DGIdb Drug Targets 2026
Set type: drug
Association: protein-drug associations by data aggregation and curation
Measurement: association by data aggregation

Genes (8):
SMARCB1 EZH2 KDM6A SMARCA4 RB1 BRAF FLT3 IDH1

Link: https://dgidb.org/results?searchType=drug&searchTerms=TAZEMETOSTAT
